Organism: Homo sapiens
Source: ChEA3 tissue library, heart
Content: genes co-expressed with the factor in samples of this tissue

Co-expressed genes (300):
ANAPC4, METTL3, METTL16, IQCB1, AARS2, TRMT5, RPAP1, ZBTB11, KAT8, KCNV1, ZNF385D, CENPL, VRK1, HIRA, PAK6, PLEKHA8, DAND5, PPP2R1B, MTFR2, RP11-321N4.5, GRAP2, EEF1DP4, HNRNPA3P7, RP11-1109M24.13, MUC16,
GALNT6, IFNGR2, SETD1B, GABRA2, PDE8B, GCNT4, RP11-894J14.5, HOXB4, YTHDF2, CHML, ZDHHC2, MAPRE1, ZNF672, PLA2G6, SPATS2, SPINDOC, MOB3A, MON2, C1RL, CES3, GTF2I, LARP4, AP1G2, NFATC4, C3orf38,
ARL1, SHE, TRIM2, TSG101, PELP1, UBXN4, ANKS6, SLC30A4, MAP3K11, DEF8, ADGRE5, UQCC1, YPEL5, MARK3, DNAJC5, TCF25, CPNE1, PDCD6IP, UBA2, SIPA1, DESI1, IGF2BP3, DOCK5, CAPN1, CUL3,
EVI5, ROBO1, CLOCK, PRPF31, DHX33, ANPEP, DYM, SRSF8, KLF13, RALY, TMX3, CHFR, CCT6A, PHF3, ATXN2L, SRSF11, MAGT1, ARHGAP35, NGRN, ZBTB37, MAVS, AFF4, RBBP7, SETSIP, SMARCA5,
RC3H2, CLK1, NPIPA1, PRKCSH, ARIH1, HRC, CA1, LDLR, NPM1P25, CKAP4, NPM1P33, DDX3X, TUBB2A, PARP1, KPNB1, EIF5B, NDUFAB1, IRS4, KDM5B, EIF2S3, ZMYM2, E2F4, UGP2, PRRC2B, RPL19,
TRIM28, FASN, CS, SEC11A, GADD45B, IFRD1, EIF3C, NCOA4, VCAM1, WNK1, NUCKS1, APOB, SOX4, PHB2, WDR48, CDC23, GNL3, STAT3, PRORP, MTNAP1, RPL4, ZBTB26, FOXJ3, THAP12, GUF1,
XPO7, ZFR, COX15, DDX42, FAN1, SEC61A1, POLR2B, IARS2, SEPTIN11, SPIN1, HNRNPU, ERMP1, RRAGB, TADA1, ZKSCAN8, POLG2, NAE1, PIK3R4, SEC24B, RCBTB1, SF3B1, MAP2K4, IPO8, SUDS3, ICE1,
PPP4R3A, LANCL1, WDR35, CUL2, TTI1, MARCHF6, LRPPRC, NHLRC3, PRMT3, PJA2, N4BP1, RYK, GALC, RAVER2, ULK2, ZFP62, LRRC40, EPC2, PRP4K, RIMOC1, IPO7, DCLRE1A, YTHDC1, DDHD2, ANKMY2,
ZBTB33, AP3M2, TARBP1, WASL, ETV3, NBN, ATL2, ZNF606, DCAF7, ZSCAN9, NAPB, ABI2, LMNA, SLC18B1, ZW10, QRSL1, UBAP2, CCNT2, PIP4K2B, ARMCX5, SUPT7L, ZNF318, TAF9B, NR2C2, KIAA1143,
BTRC, SAXO6, RBAK, FMR1, PHF10, EIF4G2, BRCC3, NOP56, PLAA, MAP3K7, ZNF33A, SEPTIN10, SFXN2, TRMT11, FAM120B, RNF38, OSBP, WDR20, NAPEPLD, ENTPD5, SPRY3, ZSCAN26, INTS2, ATF7IP, KBTBD2,
C2orf68, OSBPL9, OGT, SACM1L, DCAF17, MAPK8, UBE4A, CLPX, ZMYM5, TNKS, HEATR6, RPRD2, KMT5B, FBXO34, MOB1B, UBR7, EPM2AIP1, ZNF507, VIPAS39, ALG13, CGGBP1, ZNF449, VEZT, USP7, CKAP5,
ZNF84, SS18, RCOR1, OGA, ZBTB34, HSD17B4, ZNF266, VPS39, CPNE3, ANKRD46, OXSR1, MSANTD4, ARMC8, TOMM70, DZIP3, CTNNA1, KANSL1, STX7, TTC14, IREB2, TTC17, HNRNPH2, PTCD2, EXOC1, ZNF770

Transcription factor: HMG20A (high mobility group 20A)
